# ECC12

Organism: Homo sapiens
Source: Harmonizome dataset COSMIC Cell Line Gene Mutation Profiles
Set type: cell line
Association: gene-cell line associations by mutation of gene in cell line
Measurement: gene mutation by data aggregation

A immortal human stomach-derived cell line cell that has the characteristics: Small cell gastrointestinal carcinoma showing creatine kinase-BB and aromatic L-amino-acid decarboxy. Cell growth is slow. (Cell Line Ontology, CLO_0050807)

Genes (553):
ZNF208 GSTA3 LIG4 RGS22 EPC1 ADIPOQ ANLN CLK2 KLHL18 SIK1 OGDH MRM3 OR2T34 DNAH5 ZNF236 ZNF773 TCHP SERTAD1 MYO1B CUL7 FRS2 SIGLEC12 SLIT1 NOSTRIN NLRP5
ADGRE2 CNGA4 ABCA9 RPS11 TENM4 IHH ZNF839 OR4B1 ZNF544 ZXDA NDUFV1 SDK2 PROX2 TRIM49 DHX30 VARS2 DNAJC10 PRRT2 PAPSS2 RFX4 PTPMT1 RABL6 ITPR2 MYH14 NPEPPS
SLC5A10 XYLB FRMD7 PRR23C MUC4 OR2T3 S100A1 UGT2B10 HPSE2 CLCN6 TRPC6 TSPOAP1 HSPG2 NHSL3 KIF7 EPHA10 RIF1 LAIR1 CEP170B NLRC3 PKHD1L1 AGBL1 WIPF2 ATG4D IKBKE
SMARCA2 NRBP2 HLA-C MYOM3 UBE2V2 TEX15 MYL7 UGT2B28 PPP1R3C TRIO ADAM23 FANCD2 PLEC TSC2 SLC4A3 OR10X1 MSN NIPBL VPS13B SLC23A2 TRAP1 ITGA4 SH3RF2 OR11H12 MET
SPNS3 XIAP SIL1 TMEM132E ROBO3 TSLIG1 PCBP2 GPATCH4 KCNV2 BNIP2 ELAVL3 DPYSL4 OR56B1 HTR7 TP53 AMOTL1 GPRC6A KLHL12 ISM1 ANK3 ZNF224 ADAMTS3 HIPK3 RICTOR CEP295
LAMB1 TGM6 HEPHL1 BIN3 TADA2A KIF4B TTC21B ZNF667 ZBTB47 CCDC144NL INTS1 ENO4 FERMT3 TTC28 PPP2CB LSM7 NUP210L H2BC13 THSD7B MBD3L1 ATP12A EPB42 GPD2 CDC7 SCG5
MTSS1 SLC6A19 AIFM3 PRKD2 AKAP7 FZD4 AGMAT DIP2B STAT6 FKBP15 COL9A2 FHOD3 NLRC5 FAT3 ATP8A2 ZNF525 PAGE2 AASDH CNTRL HDAC7 AKAP12 FGFR1 DDX41 DNAH14 CHP2
PIP5K1B KIAA0319L POTED ADCY2 CSMD2 IGSF9B RFTN1 PCDHA1 DST ZNF419 LNPK ACACA PAQR5 HLA-F RGMA TET2 SEC14L1 SCGN NCAPD2 RB1 KASH5 DDI2 PAFAH1B1 PHC3 FANCA
ZFHX2 SORCS3 HEATR1 HEPH PRAMEF6 TSKS VCAN WDR81 MYCBPAP SEC31B IQGAP3 PDE4DIP HDC ADAMTS8 OR2L3 ZNF20 SZT2 ZNF300 PHF20 SPTBN1 DOCK5 TNC INA CRNN IFT70B
SCAI TAOK1 CNGB1 ITPKB SHROOM1 VENTX FAM204A MYH3 H2BC26 DGAT2 INPP1 ZNF777 ZFPM2 PKD1L1 ZNF616 RBM28 TPTE KTN1 ZNF432 SLC60A1 CCDC154 ZNF586 TTC5 IL12B CPAP
ORMDL3 RYR1 THNSL2 CMAHP ABCA8 LAMB4 CHPF2 CDH23 ITGA3 JADE2 TMEM176A PAK6 MEIS3 PSMC3IP ZHX3 ZNF292 CPA1 CRX LMO7 OMA1 EPHB3 SPRED2 FBXW8 NR1H4 MRPL14
DSG4 COL5A2 PLXNA2 ASB2 FLCN CDH4 MLYCD TTN ATF7 H2AC13 ZNF507 FER1L6 CEP152 SYCP2 ANKRA2 ANKRD28 RSPO3 SIGLEC1 FCSK ELAPOR1 ACADM MUSK KCNU1 HOXC10 WDR87
AP1M2 IL17C TEC LRFN2 CYFIP1 XPO6 SDCCAG8 PSG6 KDM5D CSMD3 NIPAL1 SPANXN4 SCMH1 PHC1P1 RHBDL3 USP35 PRSS36 AHNAK DSCAML1 EIF5B SHISA6 CR2 DENND5B ZNF211 EPHB6
CCDC6 ATG9B AGXT GABRP NELFB MOV10L1 TNFRSF11A BMAL2 NEK11 FIBP RARS1 DOCK3 NFATC3 GLYATL2 GPI POTEH DIP2A SIGLEC16 C4BPA NDST3 MAP4K5 GTF2IRD1 ROBO2 RPP38 AFAP1L2
HAGH ZNF417 BCL2L14 ABCB8 SLC3A2 DDX19A ANAPC1 CECR2 SCAF11 LTBR SIPA1L1 MAP3K19 IFIH1 UGT3A1 ARFIP2 TRIM60 KIF26A LLGL2 SLC22A2 CYP2A13 PRDM1 OSBPL7 MYBPHL HNRNPU PITPNB
MASP2 ZFHX3 FANCI HLA-DQA1 LRIG2 SKA2P1 TP73 HGF SPAG9 SCN8A KCNS2 GPATCH1 ZFP2 PIK3C2A TUBGCP6 ZNF296 RNF213 COL1A1 ILDR2 ZSWIM4 PLA2G7 PDE6G CREBBP PKHD1 PCBP4
SLC25A46 XPO4 CYP8B1 UBR5 HIPK1 ZC3H12B ACAD10 PALD1 TIAM1 TRIM49C KMT2C SASS6 GOLGA8A PKD1 UNC79 LCA10 BCAN PLEKHJ1 CAPN8 CDH18 OSBPL5 NPY4R LILRB5 RRS1 CCDC112
CDCA8 PYCR2 KIAA1671 ZNF668 NACA KRTAP10-5 BRD8 ZFAND3 TP53BP1 ZP2 UGT2A3 LAMC2 CACNB4 PAIP1 MUC17 FAT1 XKR5 OBSCN ROR1 RNF182 AHNAK2 PSG3 HNF4G VWF PKN1
GSTM2 DLL1 RC3H1 GSPT1 WDR17 ZSWIM5 ZNF558 RETSAT EPG5 SETMAR LHX2 RPE65 KCNMA1 SIGLEC10 PCP2 THSD7A MTUS1 ADGRF1 FCGR1A MAPK8IP2 CT47B1 LTBP4 CD101 DRC2 KNTC1
UBQLNL ANKRD11 RIMS2 GPR139 OR2T2 TBC1D7 GFRA1 PURG PRRT1 RHPN2 GLIS3 PALS2 ZNF213 MYO5C PABPC5 OR5AU1 FGD6 SQOR INMT S1PR1 EHD4 PCDH17 PLXNA4 TAGAP OR6P1
MMP12 CD22 BMS1 FBXW9 NUP153 TXNIP OSCP1 NIBAN2 ZCCHC7 MRS2 MCM9 CSAG1 CHAD RNF41 IPO4 HLCS CUL2 PLXNB1 ZNF99 GBA2 PFKP MCM8 CRIM1 SYT15 ARHGEF17
SCARF1 TIAM2 MYO1C HLA-DQA2 ST3GAL4 SLC7A10 EPYC TNNI2 NPAS3 NUMA1 GHDC TBC1D24 ACP6 NOS2 DLG1 TCEANC TCN1 GABBR1 SLC25A23 SORT1 ADGRF5 OR10R2 AQR SLC22A8 SYCP3
TRPM4 NCAPH ANP32CP
